GO term: positive regulation of response to type II interferon
Species: Mus musculus
Database: Gene Ontology annotations
Description: Any process that increases the rate, frequency or extent of a response to type II interferon (interferon-gamma). Response to interferon gamma is a change in state or activity of a cell or an organism (in terms of movement, secretion, enzyme production, gene expression, etc.) as a result of an interferon-gamma stimulus.
Identifier: GO:0060332
Synonyms: positive regulation of response to immune interferon; positive regulation of response to interferon-gamma
Parent terms: is a positive regulation of innate immune response; is a regulation of response to type II interferon; is a positive regulation of response to cytokine stimulus
Regulates: positively regulates response to type II interferon
Child terms with annotated genes: positive regulation of type II interferon-mediated signaling pathway (8)
Aspect: biological process
Evidence codes: IMP mutant phenotype

Genes annotated directly (1):
- Hpx (hemopexin): acts upstream of or within, IMP PMID:18641331

Further genes annotated to more specific terms (7):
Nlrc5, Irgm2, Igtp, Irgm1, Med1, Txk, Parp9
